GO term: negative regulation of hematopoietic progenitor cell differentiation
Species: Rattus norvegicus
Database: Gene Ontology annotations
Description: Any process that stops, prevents or reduces the frequency, rate or extent of hematopoietic progenitor cell differentiation.
Identifier: GO:1901533
Synonyms: down regulation of haematopoietic progenitor cell differentiation; down regulation of haemopoietic progenitor cell differentiation; down regulation of hemopoietic progenitor cell differentiation; down-regulation of haematopoietic progenitor cell differentiation; down-regulation of haemopoietic progenitor cell differentiation; down-regulation of hemopoietic progenitor cell differentiation
Parent terms: is a negative regulation of cell differentiation; is a regulation of hematopoietic progenitor cell differentiation
Regulates: negatively regulates hematopoietic progenitor cell differentiation
Child terms with annotated genes: negative regulation of hematopoietic stem cell differentiation (5); negative regulation of myeloid progenitor cell differentiation (1); negative regulation of lymphoid progenitor cell differentiation (4)
Aspect: biological process
Evidence codes: IEA electronic annotation; ISO sequence orthology

Genes annotated directly (3):
- Mettl14 (methyltransferase 14, N6-adenosine-methyltransferase non-catalytic subunit): acts upstream of, ISO
- Mixl1 (Mix paired-like homeobox 1): involved in, IEA; ISO
- Myb (MYB proto-oncogene, transcription factor): involved in, IEA; ISO

Further genes annotated to more specific terms (10):
- Dpf2 (double PHD fingers 2)
- Hes1 (hes family bHLH transcription factor 1)
- Hes5 (hes family bHLH transcription factor 5)
- Hspa9 (heat shock protein family A (Hsp70) member 9)
- N4bp2l2 (NEDD4 binding protein 2-like 2)
- Nfe2l2 (NFE2 like bZIP transcription factor 2)
- Notch1 (notch receptor 1)
- Pcid2 (PCI domain containing 2)
- Tcf15 (transcription factor 15)
- Tmsb4x (thymosin beta 4, X-linked)
